Relations of Homo sapiens TSKU in curated interaction databases, through Pathway Commons

TSKU interacts with SKIL (IntAct/BioGRID/HPRD) [PMID 15231748]; TGOLN2 (BioGRID) [PMID 35696571]; UXS1 (IntAct/BioGRID) [PMID 28514442, 33961781].